# lipopolysaccharide receptor complex

Organism: Homo sapiens
Source: Harmonizome dataset COMPARTMENTS Text-mining Protein Localization Evidence Scores
Set type: cellular component
Association: protein-cellular component associations from automated text-mining of biomedical literature
Measurement: association by text-mining

A multiprotein complex that consists of at least three proteins, CD14, TLR4, and MD-2, each of which is glycosylated and which functions as a lipopolysaccharide (LPS) receptor that primes the innate immune response against bacterial pathogens. (Gene Ontology, GO_0046696)

Genes (32):
- TLR4 (toll like receptor 4)
- LY96 (lymphocyte antigen 96)
- TLR2 (toll like receptor 2)
- IRAK2 (interleukin 1 receptor associated kinase 2)
- MYD88 (MYD88 innate immune signal transduction adaptor)
- MIF (macrophage migration inhibitory factor)
- IRAK1 (interleukin 1 receptor associated kinase 1)
- TRAF6 (TNF receptor associated factor 6)
- SNRPD2 (small nuclear ribonucleoprotein D2 polypeptide)
- TREM1 (triggering receptor expressed on myeloid cells 1)
- LBP (lipopolysaccharide binding protein)
- SPI1 (Spi-1 proto-oncogene)
- TIRAP (TIR domain containing adaptor protein)
- HDAC7 (histone deacetylase 7)
- IRAK4 (interleukin 1 receptor associated kinase 4)
- PCDH8 (protocadherin 8)
- TNF (tumor necrosis factor)
- CD55 (CD55 molecule (Cromer blood group))
- ITGAM (integrin subunit alpha M)
- SDHA (succinate dehydrogenase complex flavoprotein subunit A)
- CCL2 (C-C motif chemokine ligand 2)
- RDH11 (retinol dehydrogenase 11)
- CISH (cytokine inducible SH2 containing protein)
- SLC5A5 (solute carrier family 5 member 5)
- TNFRSF1A (TNF receptor superfamily member 1A)
- SMPD2 (sphingomyelin phosphodiesterase 2)
- IRF6 (interferon regulatory factor 6)
- CCL4 (C-C motif chemokine ligand 4)
- HGS (hepatocyte growth factor-regulated tyrosine kinase substrate)
- CD33 (CD33 molecule)
- IL33R (interleukin 33 receptor)
- CD40 (CD40 molecule)
